Organism: Homo sapiens
Source: miEAA, NPInter precursor

microRNAs (1):
hsa-mir-29c

microRNA set: NONHSAG023031
